Organism: Candida dubliniensis CD36
Source: Gene Ontology annotations
Aspect: biological process
Evidence codes: IEA electronic annotation

Genes annotated directly (2):
- SAC6 (fimbrin): acts upstream of or within, IEA
- TPM2 (tropomyosin): acts upstream of or within, IEA

GO term: negative regulation of actin filament binding
Any process that stops, prevents or reduces the frequency, rate or extent of actin filament binding.
Identifier: GO:1904530
Synonyms: down regulation of actin filament binding; down regulation of F-actin binding; down-regulation of actin filament binding; down-regulation of F-actin binding; downregulation of actin filament binding; downregulation of F-actin binding
Parent terms: is a negative regulation of protein binding
